Transmission across Chemical Synapses
Homo sapiens, Harmonizome dataset Reactome Pathways 2024

Link: https://reactome.org/PathwayBrowser/#/R-HSA-112315
Set type: pathway
Association: protein-pathway associations from curated pathways
Measurement: association by literature curation

Genes (269):
NPTN, CHRNA4, CAMK1, SYT1, AP2A2, GRIN2B, RAC1, AP2M1, GABRA3, HSPA8, GNB4, PDPK1, GABRB1, TUBA4B, CACNA2D3, GIT1, APBA1, PPFIA2, ADCY8, GRIN2D, SLC17A7, TUBB2A, CAMK2B, GABRB3, GRIN2A,
CACNA2D2, RIMS1, GNB2, SYN3, DLG2, TUBB4B, CHRNA9, COMT, PPFIA3, NEFL, GLRA3, SLC6A3, SLC6A4, GLS2, TUBB6, PRKAR2A, PPM1E, GRIN3A, TUBB1, NBEA, KCNJ6, GNGT2, ALDH5A1, PRKAB1, KIF17,
CASK, GLRA2, LRTOMT, PPFIA4, GNAL, ALDH2, CAMK4, PRKAG2, GRIN3B, GRIP2, PRKCA, NSF, PRKACA, SLC22A2, SLC1A6, CHRND, SLC5A7, GNB3, TUBB8, TSPAN7, PRKAG1, SLC32A1, GNG2, CHRNB4, GLS,
DNAJC5, MAPK3, ARHGEF9, CACNG4, ADCY1, KCNJ12, TUBAL3, GAD1, ADCY2, CHRNG, CACNB1, AKAP5, PRKAB2, PICK1, CACNA1A, KCNJ15, ADCY5, TUBA1C, BCHE, GNAI1, STXBP1, GNAT3, SYN1, GLRB, TUBA3E,
ACHE, GRIK3, HTR3B, PRKAR2B, GABRR2, GNGT1, PLCB1, NRAS, CHRNE, GABRA1, GABRR3, RPS6KA1, GNB1, KCNJ2, HTR3D, CACNG8, PRKCG, GLRA1, HTR3C, GNG11, CACNG2, TUBB2B, MAOA, RPS6KA2, PPFIA1,
PPM1F, KCNJ16, MYO6, SNAP25, LIN7C, PRKAA1, SLC1A3, GNB5, PRKAR1B, DLG4, GABRA4, PLCB2, PRKACB, TUBA1A, CACNA2D1, RASGRF2, CHRNA2, PRKAR1A, GRIA1, KCNJ3, RPS6KA3, SLC6A11, KCNJ9, GABRG3, SRC,
GNG13, PLCB3, STX1A, CHRNB2, CREB1, KCNJ10, CAMK2D, CACNB2, ARHGEF7, TUBB8B, CHRNA3, PRKX, TSPOAP1, GRIK2, ADCY4, SLC6A1, CAMK2A, ABAT, ACTN2, GRIN1, GNG5, CHRNA1, CHRNA6, GRIN2C, GRIP1,
GNG4, CAMKK1, RPS6KA6, GLUL, CACNA1E, EPB41L1, UNC13B, TUBA8, GRIA3, SLC38A1, SLC18A3, SLC18A2, PRKAA2, RASGRF1, CHAT, GNG12, ARL6IP5, LIN7A, ADCY3, GNG8, GABBR1, CACNG3, GRIK5, NRG1, KRAS,
NAAA, SLC6A13, CAMKK2, GRIA2, ADCY6, SLC1A7, CHRNB3, GABRA5, AP2A1, HTR3A, LIN7B, PRKAG3, GABRA2, TUBB4A, MAPK1, GABRA6, RAB3A, SLC1A2, KCNJ4, GRIK1, GRIA4, VAMP2, CACNB3, MAPT, DLG1,
CHRNA5, MDM2, SLC1A1, HRAS, TUBA3C, SLC38A2, ADCY7, GNG7, AP2B1, KCNJ5, GABBR2, GABRG2, SLC22A1, TUBA4A, GRIK4, CAMK2G, TUBA1B, LRRC7, GAD2, DLG3, PRKACG, ADCY9, GNG3, CPLX1, SYN2,
AP2S1, GNAI3, ERBB4, GABRQ, HTR3E, GABRR1, CALM1, GNG10, KPNA2, CHRNA7, SLC6A12, GNAI2, GABRB2, NCALD, CACNA1B, TUBB3, NRGN, CACNB4, PRKCB
